Phenotype: muscle cell of abdominal 3 ventral acute muscle 1
Species: Drosophila melanogaster
Database: FlyBase phenotype annotations (phenotypic class, or the anatomical structure affected)
Description: Any muscle cell (FBbt:00005074) that is part of some abdominal 3 ventral acute muscle 1 (FBbt:00058550).
Identifier: FBbt:00000734
Synonyms: A3 VA1 cell
Parent terms: is a muscle cell of A1-7 ventral acute muscle 1; is a abdominal 3 ventral acute muscle cell; part of abdominal 3 ventral acute muscle 1

Genes whose perturbation gives this phenotype (1):
- Dr (Drop): Dr<Δ68> PMID:9486795
